# regulation of nucleotide-excision repair

Organism: Canis lupus familiaris
Source: Gene Ontology annotations
Aspect: biological process
Evidence codes: IEA electronic annotation

Any process that modulates the frequency, rate or extent of nucleotide-excision repair.

Genes annotated directly (3):
- EP300 (E1A binding protein p300): involved in, IEA
- KAT7 (lysine acetyltransferase 7): involved in, IEA
- CREBBP (CREB binding protein): involved in, IEA

Identifier: GO:2000819
Synonyms: regulation of NER; regulation of pyrimidine-dimer repair, DNA damage excision
Parent terms: is a regulation of DNA repair
Regulates: regulates nucleotide-excision repair
